Set: isomerization
Species: Homo sapiens
Database: Harmonizome dataset GeneRIF Biological Term Annotations
Set type: biological term
Association: gene-biological term associations from literature-supported statements describing functions of genes
Measurement: association by literature curation

Genes (31):
ALB, APP, B2M, CANX, COL1A1, CRK, CRYBB2, DAXX, DRD2, FKBP4, FLNA, GSTA3, INS, KLF10, NEFH, OGG1, PDIA3, PIN1, PPIA, PPIE, PTK2, RANBP2, RB1, RELA, RHO,
ROCK1, RPE65, SLBP, SULT2A1, TAPBP, TBP
